Organism: Mus musculus
Source: miEAA, miRBase Seed family mature

microRNAs (1):
mmu-miR-3099-5p

microRNA set: CAGCUUC
